Organism: Mus musculus
Source: Mouse Genome Informatics, Mammalian Phenotype annotations of single-gene genotypes

Genes whose perturbation gives this phenotype (1):
- Sema3c (sema domain, immunoglobulin domain (Ig), short basic domain, secreted, (semaphorin) 3C): Sema3c<tm1.1Jra>/Sema3c<tm1.1Jra> PMID:11688556

Phenotype: interrupted aortic arch, type c
complete discontinuation/blockage between the ascending and descending aorta with the interruption located between the brachiocephalic (innominate) artery and the left common carotid artery
Identifier: MP:0031517
Synonyms: IAA Type C; IAA type c; IAA-C; interrupted aortic arch type C; interrupted aortic arch type c
Parent terms: is a interrupted aortic arch
